Organism: Homo sapiens
Source: Harmonizome dataset DISEASES Curated Gene-Disease Association Evidence Scores 2025
Set type: disease
Association: gene-disease associations by integrating evidence from manual literature curation
Measurement: association by literature curation

Genes (9):
CXCR4 MYD88 SAA2 SAA1 KRT1 KRT5 KRT14 ACTB ACTG1

Set: Lymphoma
A malignant (clonal) proliferation of B- lymphocytes or T- lymphocytes which involves the lymph nodes, bone marrow and/or extranodal sites. This category includes Non-Hodgkin lymphomas and Hodgkin lymphomas.. A cancer that affects lymphocytes that reside in the lymphatic system and in blood-forming organs.|A general term for various neoplastic diseases of the lymphoid tissue.|Any of a group of malignant tumors of lymphoid tissue that differ from HODGKIN DISEASE, being more heterogeneous with respect to malignant cell lineage, clinical course, prognosis, and therapy. The only common feature among these tumors is the absence of giant REED-STERNBERG CELLS, a characteristic of Hodgkin's disease. (Experimental Factor Ontology, EFO_0000574)
